abnormal xiphoid process morphology
Mus musculus, Mouse Genome Informatics, Mammalian Phenotype annotations of single-gene genotypes

any structural anomaly of the caudal tip of the sternum

Identifier: MP:0000159
Synonyms: abnormal xiphisternum morphology; abnormal xiphoid cartilage morphology
Parent terms: is a abnormal sternum morphology
Child terms with annotated genes: split xiphoid process (19); xiphoid process foramen (5); small xiphoid process (3); absent xiphoid process (2)

Genes whose perturbation gives this phenotype (30):
- Flna (filamin, alpha): Flna<Dilp2>/Flna<+> PMID:16825286
- Bmp7 (bone morphogenetic protein 7): Bmp7<tm1Kry>/Bmp7<tm1Kry> PMID:7590255
- Runx2 (runt related transcription factor 2): Runx2<tm1Mjo>/Runx2<+> PMID:9182764; Runx2<tm1Mjo>/Runx2<tm1Mjo> PMID:20181744
- Sp3 (trans-acting transcription factor 3): Sp3<tm1Sus>/Sp3<tm1Sus> PMID:11472836
- Hoxc9 (homeobox C9): Hoxc9<tm1Hsu>/Hoxc9<tm1Hsu> PMID:7547473
- Zeb1 (zinc finger E-box binding homeobox 1): Zeb1<tm2Yhi>/Zeb1<tm2Yhi> PMID:9389660
- Chuk (conserved helix-loop-helix ubiquitous kinase): Chuk<tm1.1Mpa>/Chuk<tm1.1Mpa> PMID:17351639
- Kif7 (kinesin family member 7): Kif7<tm1.2Hui>/Kif7<tm1.2Hui> PMID:19549984
- Gli3 (GLI-Kruppel family member GLI3): Gli3<Xt-J>/Gli3<Xt-J> PMID:19549984
- Sox9 (SRY (sex determining region Y)-box 9): Sox9<tm1Crm>/Sox9<+> PMID:11371614
- Tgfb2 (transforming growth factor, beta 2): Tgfb2<tm1Doe>/Tgfb2<tm1Doe> PMID:9217007
- Efemp1 (epidermal growth factor-containing fibulin-like extracellular matrix protein 1): Efemp1<tm2Lmar>/Efemp1<tm2Lmar> PMID:17872905
- Adamts2 (ADAM metallopeptidase with thrombospondin type 1 motif 2): Adamts2<tm1Prc>/Adamts2<tm1Prc> PMID:11284712
- Lncpint (long non-protein coding RNA, Trp53 induced transcript): Lncpint<tm1Vlcg>/Lncpint<tm1Vlcg> PMID:25909911
- Six1 (sine oculis-related homeobox 1): Six1<tm1Mair>/Six1<tm1Mair> PMID:12668636
- Igf2 (insulin-like growth factor 2): Igf2<tm1Rob>/Igf2<+> PMID:9389646
- pn (pugnose): pn/pn
- Bmp5 (bone morphogenetic protein 5): Bmp5<se-2OZb>/Bmp5<se-2OZb> PMID:1339316; Bmp5<se>/Bmp5<se>
- Rgsc12: Rgsc12/Rgsc12<+>
- Pkdcc (protein kinase domain containing, cytoplasmic): Pkdcc<tm1Hssk>/Pkdcc<tm1Hssk> PMID:19097194
- Ptch1 (patched 1): Ptch1<dl>/Ptch1<dl> PMID:23897749
- Dvl2 (dishevelled segment polarity protein 2): Dvl2<tm1Awb>/Dvl2<tm1Awb> PMID:12421720
- Ccd (cleidocranial dysplasia): Ccd/Ccd<+> PMID:8270769
- Fgfr2 (fibroblast growth factor receptor 2): Fgfr2<m1Sgg>/Fgfr2<m1Sgg> PMID:20503384
- Sox11 (SRY (sex determining region Y)-box 11): Sox11<tm1.2Vlf>/Sox11<tm1.2Vlf> PMID:20596238
- Vangl2 (VANGL planar cell polarity 2): Vangl2<Lp>/Vangl2<Lp> PMID:13435227; Vangl2<Lp>/Vangl2<+> PMID:13435227
- sho (shorthead): sho/sho PMID:13893329
- Zbtb16 (zinc finger and BTB domain containing 16): Zbtb16<7t>/Zbtb16<7t> PMID:20338044
- Sh3pxd2b (SH3 and PX domains 2B): Sh3pxd2b<Gt(GST_1527_E5)Lex>/Sh3pxd2b<Gt(GST_1527_E5)Lex> PMID:20137777
- Foxc1 (forkhead box C1): Foxc1<tm1Blh>/Foxc1<tm1Blh> PMID:9635428; Foxc1<ch>/Foxc1<ch>

Further genes annotated to more specific terms (22):
- Hoxa10 (homeobox A10)
- Irf6 (interferon regulatory factor 6)
- Dvl3 (dishevelled segment polarity protein 3)
- Dppa4 (developmental pluripotency associated 4)
- hpmd
- Tapt1 (transmembrane anterior posterior transformation 1)
- Kat2a (K(lysine) acetyltransferase 2A)
- Bmp4 (bone morphogenetic protein 4)
- Tbx1 (T-box 1)
- Dh (dominant hemimelia)
- Hoxc4 (homeobox C4)
- Gpc3 (glypican 3)
- Sh3pxd2a (SH3 and PX domains 2A)
- Col27a1 (collagen, type XXVII, alpha 1)
- Nxn (nucleoredoxin)
- Sema3a (sema domain, immunoglobulin domain (Ig), short basic domain, secreted, (semaphorin) 3A)
- Pcsk5 (proprotein convertase subtilisin/kexin type 5)
- Crebbp (CREB binding protein)
- Hoxc8 (homeobox C8)
- Smarcad1 (SNF2 related chromatin remodeling ATPase with DExD box 1)
- Gsk3b (glycogen synthase kinase 3 beta)
- Lmna (lamin A)
